# parameters

Organism: Homo sapiens
Source: Harmonizome dataset GeneRIF Biological Term Annotations
Set type: biological term
Association: gene-biological term associations from literature-supported statements describing functions of genes
Measurement: association by literature curation

Genes (570):
FST, HDAC5, DPP4, DNMT1, ADAMTS13, PDCD10, AMBP, PIM1, RPL7A, AMPD1, GRHL2, RBP4, GNB3, JUN, SHARPIN, CARM1, CAMK4, SHBG, SLC25A43, BIRC7, PDP1, CTNNB1, NCAM1, PIWIL1, CCL20,
STAT5B, XIAP, CRP, RLN2, PYDC1, HSP90AA1, FBXO44, FUT3, ALCAM, ADAM28, MECP2, CKBE, CYP1A1, AKT1, STAT1, FABP4, CTTN, RAC1, LGALS1, KCNJ5, DEFA1, PPARD, CTNND1, BAG3, IL1R2,
HMGB1, VWF, PEX12, FGF2, FGF10, ASGR1, NPPB, MYC, CXCR4, WNT10B, SLC1A3, LEF1, NECTIN4, GSTM1, SKP1, SLC10A2, MAL2, SIX1, AHSG, FAAH, DIO3, BRCA1, IGFBP2, ITGAL, APOE,
VHL, ADRB1, KLK15, IGF1R, GSTP1, CEBPA, FGFR1, HSP90AB1, TIMP2, TPSAB1, SOST, DEFB4A, RB1, APOM, FAIM, ESR2, CYP19A1, TP53, THBS1, APOA5, DIO2, IL15, CD163, MMP9, IGF2,
FDPS, LDLR, TNIP2, PLCZ1, TOP2A, CATSPER2, PDE12, UCP3, FRZB, LRRK2, DUOX2, USP8, FTO, TYMS, TERF1, CLOCK, PRCP, HSPB1, FOXP3, HSD11B1, HLA-DRB1, MAD2L2, FGFR4, ASXL1, HDC,
F7, PCNA, TCF7, TNF, TLR2, IDS, GDF15, IL18, GGT1, SPP1, XYLB, TFPI, APOA1, SDC1, ENPP2, CHGA, CAV1, CYP11B2, ENHO, HDAC4, PSMD10, FAF1, CD70, GDNF, SELP,
ADRB2, TPST1, ACR, LDHB, GRB2, GDF5, IL23A, NMRAL1, LCN2, LTA4H, S100B, VDAC1, CTNNA1, CDK6, XRCC6, ARCN1, AGTR2, CLIC2, CLDN1, MCM2, BAG1, NR3C1, TFAP2A, H2AZ1, PXN,
GPC3, PLAGL1, MIR181B1, DICER1, ACTA1, LEP, CCNA2, MAML2, TMPRSS6, TNNI3, IFNL3, APP, EPPIN, CD79B, TSHR, PPARG, IL1B, NPM1, SLPI, SELENOP, ACHE, PF4, NPY, PLCB1, FGF23,
DMTN, CLDN2, POU5F1, PRIMPOL, TFRC, IGF1, CTAG2, GPD1, SEC14L2, RIOX1, ERCC8, PTGS2, KIR3DL1, AGTR1, CDKN2A, F8, IL10, CASP3, GPX4, JUP, STK26, CDK4, PDGFB, VPS13B, LGALS4,
MPL, PECAM1, ACE, TGFB1, DCBLD2, NPY2R, CDKN1B, HBB, BCHE, CALCR, BGLAP, DIO1, SELE, ATOX1, WWC1, SOD1, PTK2, TPST2, MIR204, HIF1A, PDPN, PAPPA, ABCB1, CD40, GHSR,
EPCAM, CA6, MSLN, ST3GAL4, HSPA1B, SLC16A1, LEPR, CCL3L1, FOXO3, TGFA, LGR5, ABCC2, TEKT2, TIMP1, DLG4, SEC23B, PEPD, ENTPD1, ERBB2, STK3, CCL5, MET, TPD52L1, CFLAR, FAS,
APOC1, DROSHA, TNFRSF11A, ITGAM, TNNT1, PARP1, ANXA5, MMP11, PSPN, SLCO1B3, UMPS, OXT, PTTG1, F2, ARTN, TFR2, FNDC5, IL22, APEX1, CASR, ANGPTL4, IL1RN, APOC3, CEACAM1, SIRT1,
IFNA1, SLC6A3, MIR145, GHRL, CEBPB, FSHB, DDB1, PIWIL4, TSC1, FABP5, TRPA1, SSX1, REV3L, PCBP1, CHRFAM7A, MYCN, C3, INHBB, LPL, MAP1LC3A, MIR96, CTAG1B, PROC, SFN, BRAF,
PCA3, CBLIF, TNFRSF9, GAST, CRTC1, PAH, EZH2, GRM3, IL1R1, GLS2, TERT, KCNA3, RUNX3, SFRP1, GRB10, CXCL8, CD40LG, TPD52L2, AR, TP73, EDN1, AMACR, GSTT1, HFE, CHID1,
NLRP3, PROCR, ATM, SRD5A2, GALE, PLAT, MIR181A2, REV1, ADA, PLA2G7, CBR3, F5, FLT1, YWHAQ, KCNV2, ABCA1, BCL2, PAX3, TNFRSF11B, ERG, RALB, ADIPOQ, CTSL, DMC1, CYP1B1,
FGF21, BDNF, SYT5, HSPA1L, FGF19, APOO, GH1, JAK2, DNAAF4, ALDH1A1, HLA-G, ANXA1, LCAT, PRPS1, CNR1, ADRA2B, GHR, RETN, FCER2, TNFRSF1B, MTOR, FGFR3, CD34, COMT, CDK5,
GCG, APOA4, PLAC1, CD4, UBA5, PPP3CA, KLK14, MACC1, DLK1, TNFSF10, INSIG2, CDH1, APOB, CADM4, CD44, FLT4, DPP10, MDM2, BMPR1A, RELA, SLC6A4, PRF1, DMD, MKI67, TP53BP1,
IFNG, BIRC5, CCR5, F3, FLT3, EGFR, PF4V1, TPO, H19, SERPINE1, AXL, IFT57, IL9, SLCO1B1, PGR, HSPA1A, LGALS3BP, KLF4, NRTN, NAMPT, VEGFC, MTHFR, PTGDS, IL2RA, CD14,
MMP8, NOS3, KL, ENTPD3, FSHR, IL6, INHA, PACSIN1, CYP3A5, VEGFA, CCND1, ESR1, HNF1A, POLN, RASSF1, RAD51, IL4, MIR221, AHSP, LPCAT1, CSF2, ATP7B, LRP5, UGT1A9, RAB6C,
NCF1, SETDB1, CXCL12, PDP2, ANKRD1, PTPRC, ZEB2, BMP6, POMC, KLK3, XRCC1, EPAS1, HSPD1, EPO, CETP, CRADD, CD24, CCKBR, SERPINA1, GLIPR1, DHFR, VASP, VCP, FOSL1, TNFSF13B,
STAT3, AGT, PON1, PTPN11, SLC40A1, VDR, ACP1, MMP2, FMR1, ATP6V0A1, CNTF, ALK, ASB9, MUC1, SCARB1, RASSF5, FUT4, FOS, INS, TNFSF11, GGT5, MGP, BAX, TUBA1A, ALAD,
DEFA3, L1CAM, LEPQTL1, PEMT, PLAU, SORD, MST1R, XDH, KPNA2, TNIP3, ELAVL1, TNIP1, UBE3A, SERPINB5, ITGA2B, CST3, MTHFD1, KAT2B, CEBPD, RHOA, SERPINA12, NEWENTRY, ZEB1, CAPS, IGFBP1,
VIM, ITGB2, SPOP, TFAP2C, MTTP, ITGB3, HGF, SRC, CRYAA, H2AX, KCNK2, SNCA, ADM, ICAM1, OGG1, CYP3A4, MIR25, TGM2, KDM5B, AOC3
